Organism: Homo sapiens
Source: Harmonizome dataset DisGeNET Gene-Phenotype Associations
Set type: phenotype
Association: gene-phenotype associations curated from genetic association studies
Measurement: genetic association by data aggregation from genome-wide association and other genetic association studies

Genes (90):
CYP27B1 CALCA TBX1 TRPV6 SRY CYP2B6 STIM1 GPT CTLA4 CLCN7 ARVCF STX16 TRPM6 POMC PRKAR1A FOXP3 HLA-DQA1 NUAK1 COMT VDR DDIT4 UBR1 ATP4A HADHB FAM111A
ATP12A CHD7 ORAI1 ADAMTS3 CCBE1 BTK PTRH1 ALB GNA11 OSTM1 ATP2B1 CASR TSC2 CAV1 PKD1 RET ACADVL CLDN16 FARSB PLVAP PPM1B CHDH RREB1 CLCNKB FAT4
JMJD1C GCM2 PTH PER1 SEC24C MICU1 PDCD1 ALG12 TCF21 ADH1A HADHA COASY PREPL TCIRG1 KL UFD1 HLA-DQB1 SLC4A1 LRP2 CRP SLC3A1 FGF23 CAMKMT PKIB TNFSF11
SNX10 CORO7 PIK3C2A SEMA3E GNAS SLC12A3 PTHLH CD36 NPS IFT122 GP1BB ADH1B HIRA TBCE PDE4D

Set: Hypocalcemia
An abnormally decreased calcium concentration in the blood. (Human Phenotype Ontology, HP_0002901)
Link: https://www.disgenet.org/browser/0/1/0/C0020598
